viral hepatitis
Xenopus laevis, Alliance of Genome Resources disease annotations

A hepatitis that involves viral infection causing inflammation of the liver.

Identifier: DOID:1884
Synonyms: viral hepatitis with hepatic coma
Parent terms: is a hepatitis; is a viral infectious disease
Child terms with annotated genes: Human Viral Hepatitis (177)
Evidence codes: IEA electronic annotation

Associated genes (24):
- ifng.S (interferon gamma S homeolog): marker via orthology, IEA based on IFNG (Hsa)
- tert.L (telomerase reverse transcriptase L homeolog): marker via orthology, IEA based on TERT (Hsa)
- smad4.S (SMAD family member 4 S homeolog): marker via orthology, IEA based on SMAD4 (Hsa)
- xrcc1.S (X-ray repair complementing defective repair in Chinese hamster cells 1 S homeolog): implicated via orthology, IEA based on XRCC1 (Hsa)
- ifng.L (interferon gamma L homeolog): marker via orthology, IEA based on IFNG (Hsa)
- il10.L (interleukin 10 L homeolog): implicated via orthology, IEA based on IL10 (Hsa)
- stat4.L (signal transducer and activator of transcription 4 L homeolog): marker via orthology, IEA based on STAT4 (Hsa)
- f2.S (coagulation factor II, thrombin S homeolog): implicated via orthology, IEA based on F2 (Hsa)
- smad10.S (SMAD family member 10 S homeolog): marker via orthology, IEA based on SMAD4 (Hsa)
- ca2.L (carbonic anhydrase 2 L homeolog): implicated via orthology, IEA based on CA2 (Hsa)
- smad4.L (SMAD family member 4 L homeolog): marker via orthology, IEA based on SMAD4 (Hsa)
- gpc3.S (glypican 3 S homeolog): marker via orthology, IEA based on GPC3 (Hsa)
- col1a1.S (collagen, type I, alpha 1 S homeolog): marker via orthology, IEA based on COL1A1 (Hsa)
- gpc3.L (glypican 3 L homeolog): marker via orthology, IEA based on GPC3 (Hsa)
- il10.S (interleukin 10 S homeolog): implicated via orthology, IEA based on IL10 (Hsa)
- smad10.L (SMAD family member 10 L homeolog): marker via orthology, IEA based on SMAD4 (Hsa)
- adipoq.S (adiponectin, C1Q and collagen domain containing S homeolog): marker via orthology, IEA based on ADIPOQ (Hsa)
- f2.L (coagulation factor II, thrombin L homeolog): implicated via orthology, IEA based on F2 (Hsa)
- cyp2k4.4.L (cytochrome P450 family 2 subfamily k member 4 gene 4 L homeolog): implicated via orthology, IEA based on CYP2E1 (Hsa)
- ca1.L (carbonic anhydrase I L homeolog): implicated via orthology, IEA based on CA1 (Hsa)
- adipoq.L (adiponectin, C1Q and collagen domain containing L homeolog): marker via orthology, IEA based on ADIPOQ (Hsa)
- xrcc1.L (X-ray repair complementing defective repair in Chinese hamster cells 1 L homeolog): implicated via orthology, IEA based on XRCC1 (Hsa)
- col1a1.L (collagen, type I, alpha 1 L homeolog): marker via orthology, IEA based on COL1A1 (Hsa)
- ca2.S (carbonic anhydrase 2 S homeolog): implicated via orthology, IEA based on CA2 (Hsa)

Further genes annotated to more specific terms (161):
gstt1.L, cemip2.S, igf2.S, foxp3.S, myc.S, abcb11.2.S, eif2ak2.L, aurka.S, irf9.S, mthfr.L, abca1.S, stat1.L, apoa1.L, irf5.S, zfhx3.S, ptx3.L, apoe.L, lgals3.L, prex2.L, igf2.L, ccnd2.S, samhd1.L, cxcl8a.L, tgfb1.S, pdcd1.S,
gpt2.L, lep.S, ppara.S, lepr.S, abca1.L, myd88.L, krt18.L, eftud2.L, stat1.S, itpa.S, crp.2.S, aicda.L, tnfrsf1a.L, samhd1.S, vdr.S, keap1.S, keap1.L, ppara.L, tgfb1.L, ggt1.L, ctla4.L, zfhx3.L, slc6a4l.L, prex2.S, slc6a4l.S,
pdcd1.L, irf5.L, cxcl10.L, il1b.L, fas.S, il18.L, stat3.L, gstm1.S, mthfr.S, ccnd1.L, ccl5.L, ctnnb1.L, tnf.L, faslg.L, ifnar2.L, krt18.S, vdr.L, foxp3.L, jak1.S, il10rb.S, map4k4.L, cyp27b1.L, gpt2.S, krt8.L, ncr3.L,
tlr2.S, eif2ak3.L, apoa1.S, adar.S, lepr.L, crp.L, slc6a4.S, prdm1.S, nfkb1.L, il1b.S, usp18.L, cldn1.S, ccnd2.L, itih4.S, aurka.L, slc11a1.L, zc3h12a.S, map4k4.S, cldn1.L, slc6a4.L, ifnar1.L, gpt.L, ace.L, jak1.L, krt8.S,
il6.S, usp18.S, ifnar1.S, nfkbia.S, ido2.L, irf9.L, ldlr.L, nfkb1.S, stat2.S, cyp2d6.S, krt18.3.S, crp.4.L, il18.S, cyp27b1.S, mbl2.L, prf1.L, lep.L, ctla4.S, tlr9.L, il6.L, faslg.S, cxcl8a.S, dock8.L, myc.L, cemip2.L,
ctnnb1.S, eftud2.S, ugt1a6.S, krt8.2.S, nfkbia.L, mx1.L, ccnd1.S, tnfsf13b.L, eif2ak3.S, stat2.L, clec4m.L, zc3h12a.L, il10rb.L, cxcl10.S, aicda.S, ldlr.S, krt8.2.L, crp.2.L, tnfrsf1a.S, ccl5.S, gpt.S, ifnar2.S, sting1.S, tlr2.L, apoe.S,
lgals3.S, grap2.L, tlr3.L, prdm1.L, itpa.L, ggt1.S, myd88.S, ptx3.S, krt18.3.L, tnf.S, grap2.S
